Organism: Rattus norvegicus
Source: Gene Ontology annotations
Aspect: molecular function
Evidence codes: IBA biological aspect of ancestor; IDA direct assay; IEA electronic annotation; IMP mutant phenotype; ISO sequence orthology; ISS sequence or structural similarity; TAS traceable author statement

Genes annotated directly (48):
- Arfgap1: enables, TAS PMID:12181329; IDA (has input Arf1) PMID:8533093; IEA; IBA; 1 more
- Arfgap2: enables, IDA (has input Arf1; part of COPI coating of Golgi vesicle; part of retrograde vesicle-mediated transport, Golgi to endoplasmic reticulum) PMID:19015319; IEA; IBA
- Arfgap3: enables, IDA (has input Arf1; part of COPI coating of Golgi vesicle; part of retrograde vesicle-mediated transport, Golgi to endoplasmic reticulum) PMID:19015319; IEA; IBA; ISO
- Arhgap27: enables, IDA PMID:15147912; IBA
- Arhgap35: enables, IDA PMID:9852136; ISS; IBA; IEA; 1 more
- Arhgap4: enables, IDA PMID:12414125; IBA; IEA
- Arhgap44: enables, IDA PMID:25498153; IEA; IBA; ISO
- Chn1 (chimerin 1): enables, TAS PMID:1445199; IEA; IBA
- Chn2 (chimerin 2): enables, IDA PMID:8440677; IEA; IBA; ISO
- Dab2ip (DAB2 interacting protein): enables, IDA PMID:11812785; IBA; IEA; ISO
- Dlc1: enables, IDA PMID:7835339; IBA; ISO
- Flcn (folliculin): contributes to, IBA | enables, IEA; ISS; ISO
- Gdi2 (GDP dissociation inhibitor 2): contributes to, IEA; ISO
- Git1 (GIT ArfGAP 1): enables, IDA PMID:16439353; IDA PMID:9826657; IEA; IBA
- Gnb5 (G protein subunit beta 5): contributes to, ISS; ISO | enables, ISO
- Htr2b (5-hydroxytryptamine receptor 2B): enables, ISS; ISO
- Llgl1 (LLGL scribble cell polarity complex component 1): enables, IDA PMID:21856246; IBA
- Myo9b (myosin IXb): enables, IDA PMID:7882973; IMP PMID:9348541; IEA; ISO
- Nf1 (neurofibromin 1): enables, IMP PMID:1570015; ISS; IBA; IEA; 1 more
- Nprl2 (NPR2-like, GATOR1 complex subunit): contributes to, IBA | enables, ISO
- Pdgfrb (platelet derived growth factor receptor beta): enables, ISS; ISO
- Rab3gap1: enables, IDA PMID:9733780; IEA; IBA; ISO
- Ralbp1 (ralA binding protein 1): enables, IDA PMID:7623849; IEA; IBA; ISO
- Ralgapa1: enables, IEA; ISS; IBA; ISO
- Ralgapa2: enables, IDA PMID:19520869; IEA; IBA; ISO
- Ralgapb: enables, IDA PMID:19520869; IEA; IBA; ISO
- Rasa1: enables, IDA PMID:8226805; IBA; IEA; ISO
- Rasa2: enables, IDA PMID:7935405; IEA; IBA
- Rasgrf1 (RAS protein-specific guanine nucleotide-releasing factor 1): enables, TAS PMID:14622581
- Rgs10 (regulator of G-protein signaling 10): enables, TAS PMID:9315921; IEA; ISS; ISO
- Rgs11 (regulator of G-protein signaling 11): enables, TAS PMID:9315921
- Rgs12 (regulator of G-protein signaling 12): enables, IDA PMID:9651375; IEA; IBA
- Rgs14 (regulator of G-protein signaling 14): enables, TAS PMID:11976690; IDA PMID:15337739; IEA; IBA; 1 more
- Rgs16 (regulator of G-protein signaling 16): enables, ISS; IBA; ISO
- Rgs19 (regulator of G-protein signaling 19): enables, TAS PMID:9571244; IBA
- Rgs4 (regulator of G-protein signaling 4): enables, IDA PMID:10942773; IMP PMID:20530129; IMP PMID:9430692; IBA
- Rgs6 (regulator of G-protein signaling 6): enables, ISS; ISO
- Rgs7 (regulator of G-protein signaling 7): enables, ISS; IBA; ISO
- Rgs8 (regulator of G-protein signaling 8): enables, IDA PMID:9394004; IBA; ISO
- Rgs9 (regulator of G-protein signaling 9): enables, IDA PMID:9765512; IBA; IEA; ISO
- Ric8a (RIC8 guanine nucleotide exchange factor A): enables, IDA PMID:12509430; IDA PMID:21158412
- Sgsm3 (small G protein signaling modulator 3): enables, ISS; IBA; ISO
- Sh3bp1 (SH3-domain binding protein 1): enables, IMP PMID:21658605; IEA; ISS; IBA; 1 more
- Sipa1l1 (signal-induced proliferation-associated 1 like 1): enables, TAS PMID:12059963; IEA; IBA
- Syngap1: enables, IDA PMID:14970204; IDA PMID:16427633; IDA PMID:21382555; IBA; 2 more
- Tgm2 (transglutaminase 2): enables, ISS
- Thy1 (Thy-1 cell surface antigen): enables, IDA PMID:15093746; IBA
- Tsc2 (TSC complex subunit 2): enables, TAS PMID:12045200; IDA PMID:12869586; IEA; IBA; 1 more

Genes annotated directly: enables, IEA; ISO (28):
Adap1 Adgrb3 Arhgap33 Arhgap8 Arhgap9 Arhgef10l C9orf72 Dock2 Dock7 Ect2 Gnaq Lrrk2 Mtss2 Plcb1 Rabgap1 Racgap1 Rangap1 Rap1gap Rap1gap2 Rasgrp3 Smap1 Smcr8 Tbc1d10a Tbc1d20 Tbc1d25
Tbc1d30 Tbcc Tiam2

Genes annotated directly: enables, IEA; IBA (20):
- Sipa1l2 (signal-induced proliferation-associated 1 like 2)
- LOC134485905 (uncharacterized LOC134485905)
- Ralbp1l1 (ralA binding protein 1 like 1)
- Tgap1l9
- Rasa4
- Adap2 (ArfGAP with dual PH domains 2)
- Sipa1l3 (signal-induced proliferation-associated 1 like 3)
- LOC134478921 (uncharacterized LOC134478921)
- Arhgap17
- Rasal1
- Tgap1l6
- LOC120093152 (rho GTPase-activating protein 20-like)
- Smap2 (small ArfGAP2)
- Arhgap20
- Tgap1
- Git2 (GIT ArfGAP 2)
- Rasa3
- Acap1 (ArfGAP with coiled-coil, ankyrin repeat and PH domains 1)
- Tagap (T-cell activation RhoGTPase activating protein)
- Agap1

Genes annotated directly: enables, IEA; IBA; ISO (16):
Asap1 Arhgap10 Abr Sipa1 Arap1 Acap2 Tbcd Bcr Srgap1 Ophn1 Arhgap42 Rp2 Agap2 Sgsm1 Sgsm2 Asap3

Genes annotated directly: enables, IBA (20):
Grtp1 Stxbp5 Arhgap29 Tbc1d12 Sec23a Tbc1d14 Tbc1d8 Tbc1d1 Tbc1d22a Rgs21 Tbc1d8b Tbc1d5 Rgs5 Tbc1d9b Iqgap3 Iqgap2 Tbc1d2b Rgs13 Stxbp5l Prex1

Genes annotated directly: enables, ISO (18):
- Als2 (alsin Rho guanine nucleotide exchange factor ALS2)
- Arap3 (ArfGAP with RhoGAP domain, ankyrin repeat and PH domain 3)
- Arhgef16 (Rho guanine nucleotide exchange factor 16)
- Arrb1 (arrestin, beta 1)
- Bcas3 (BCAS3, microtubule associated cell migration factor)
- Cdc42ep2 (CDC42 effector protein 2)
- Jun (Jun proto-oncogene, AP-1 transcription factor subunit)
- Lars1 (leucyl-tRNA synthetase 1)
- Nckap1l (NCK associated protein 1 like)
- Nrp1 (neuropilin 1)
- Ocrl (OCRL, inositol polyphosphate-5-phosphatase)
- Prex2 (phosphatidylinositol-3,4,5-trisphosphate-dependent Rac exchange factor 2)
- Rabgap1l
- Rapgef2 (Rap guanine nucleotide exchange factor 2)
- Tbc1d15 (TBC1 domain family, member 15)
- Tbc1d7 (TBC1 domain family, member 7)
- Usp6nl (USP6 N-terminal like)
- Wdr41 (WD repeat domain 41)

Genes annotated directly: enables, IBA; IEA; ISO (15):
Gmip, Arhgap6, Arhgap30, Tbc1d10b, Exph5, Evi5, Syde1, Arhgap19, Arhgap1, Arhgap21, Evi5l, Arhgap31, Tbc1d21, Arhgap18, Arhgap11a

Genes annotated directly: enables, IEA (48):
- 1700006A11Rikl (RIKEN cDNA 1700006A11 gene like)
- AABR07009260.1
- Abca4 (ATP binding cassette subfamily A member 4)
- Acap3 (ArfGAP with coiled-coil, ankyrin repeat and PH domains 3)
- Agap3
- Agfg1 (ArfGAP with FG repeats 1)
- Agfg2 (ArfGAP with FG repeats 2)
- Als2cl (ALS2 C-terminal like)
- Ankrd27 (ankyrin repeat domain 27)
- Arap2 (ArfGAP with RhoGAP domain, ankyrin repeat and PH domain 2)
- Arhgap22
- Arhgap25
- Arhgap26
- Arhgap32
- Arhgap45
- Arhgef1 (Rho guanine nucleotide exchange factor 1)
- Arhgef12 (Rho guanine nucleotide exchange factor 12)
- Asap2 (ArfGAP with SH3 domain, ankyrin repeat and PH domain 2)
- Chn3 (chimerin 3)
- Col20a1 (collagen type XX alpha 1 chain)
- Depdc1b (DEP domain containing 1B)
- Depdc5 (DEP domain containing 5, GATOR1 subcomplex subunit)
- Dock3 (dedicator of cyto-kinesis 3)
- Dock4 (dedicator of cytokinesis 4)
- Dock5 (dedicator of cytokinesis 5)
- Fam13b (family with sequence similarity 13, member B)
- Garnl3
- Inpp5b (inositol polyphosphate-5-phosphatase B)
- LOC102550446 (rho GTPase-activating protein 20-like)
- LOC120100814 (rho GTPase-activating protein 20-like)
- LOC120100815 (rho GTPase-activating protein 20-like)
- LOC134485907 (rho GTPase-activating protein 20-like)
- Myo9a (myosin IXA)
- Plekhg6 (pleckstrin homology and RhoGEF domain containing G6)
- Rabep1
- Rabep2
- Rabgef1 (RAB guanine nucleotide exchange factor 1)
- Ralbp1l3 (ralA binding protein 1 like 3)
- Rasal2
- Rgs20 (regulator of G-protein signaling 20)
- Rgs3 (regulator of G-protein signaling 3)
- Rin2 (Ras and Rab interactor 2)
- Rin3 (Ras and Rab interactor 3)
- Rinl (Ras and Rab interactor-like)
- Srgap3
- Stard8 (StAR-related lipid transfer domain containing 8)
- Tgap1l5
- Vps9d1 (VPS9 domain containing 1)

Genes annotated directly: enables, IBA; IEA (13):
Arhgap12, Arhgap23, Arhgap28, Arhgap36, Arhgap40, Arhgap5, LOC147996282, Rgs17, Stard13, Syde2, Tgap1l11, Tgap1l3, Tgap1l8

Genes annotated directly: enables, IBA; ISO (6):
Arhgap15, Arhgap24, Elmod1, Elmod2, Rgs18, Tbc1d13

Genes annotated directly: enables, ISS; IBA; IEA; ISO (5):
Rgs1 Rgs2 Srgap2 Tbc1d16 Tbc1d2

Shown not to apply (4):
- Arap3 : enables, ISO
- Arfgef1 (ARF guanine nucleotide exchange factor 1): enables, ISO
- Dlc1 : enables, ISO
- Elmod3 (ELMO domain containing 3): enables, ISS; ISO

GO term: GTPase activator activity
Binds to and increases the activity of a GTPase, an enzyme that catalyzes the hydrolysis of GTP.
Identifier: GO:0005096
Synonyms: GAP activity
Parent terms: is a enzyme activator activity; is a GTPase regulator activity
